# regulation of transcytosis

Organism: Sus scrofa
Source: Gene Ontology annotations
Aspect: biological process
Evidence codes: IEA electronic annotation

Any process that modulates the frequency, rate or extent of transcytosis.

Genes annotated directly (1):
- PLLP (plasmolipin): involved in, IEA

Identifier: GO:1904298
Parent terms: is a regulation of multicellular organismal process; is a regulation of vesicle-mediated transport
Regulates: regulates transcytosis
